# brefeldin

Organism: Homo sapiens
Source: Harmonizome dataset GeneRIF Biological Term Annotations
Set type: biological term
Association: gene-biological term associations from literature-supported statements describing functions of genes
Measurement: association by literature curation

Genes (14):
ABCB6 ARF1 ARFGEF2 BCL2 BCL2L1 CD38 COG2 COG7 CTBP1 CYTH2 DDIT3 GBF1 NPHS2 USO1
